# histone deacetylase inhibitor activity

Organism: Canis lupus familiaris
Source: Gene Ontology annotations
Aspect: molecular function
Evidence codes: IBA biological aspect of ancestor

Binds to and stops, prevents or reduces the activity of histone deacetylase, which catalyzes of the removal of acetyl groups from histones, proteins complexed to DNA in chromatin and chromosomes.

Genes annotated directly (1):
- UCN (urocortin): enables, IBA

Identifier: GO:0046811
Parent terms: is a enzyme inhibitor activity; is a histone deacetylase regulator activity
